# TG(24:0/22:6(4Z,7Z,10Z,13Z,16Z,19Z)/20:2n6)

Organism: Homo sapiens
Source: Harmonizome dataset HMDB Metabolites of Enzymes
Set type: metabolite
Association: protein-metabolite associations by manual literature curation
Measurement: association by literature curation

Genes (34):
- PLB1 (phospholipase B1)
- PNLIP (pancreatic lipase)
- APOA5 (apolipoprotein A5)
- LIPE (lipase E, hormone sensitive type)
- CD36 (CD36 molecule (CD36 blood group))
- CEL (carboxyl ester lipase)
- PNLIPRP2 (pancreatic lipase related protein 2 (gene/pseudogene))
- APOA1 (apolipoprotein A1)
- LIPG (lipase G, endothelial type)
- P4HB (prolyl 4-hydroxylase subunit beta)
- LPL (lipoprotein lipase)
- DGAT2 (diacylglycerol O-acyltransferase 2)
- MOGAT2 (monoacylglycerol O-acyltransferase 2)
- APOC3 (apolipoprotein C3)
- CPT2 (carnitine palmitoyltransferase 2)
- CETP (cholesteryl ester transfer protein)
- LIPF (lipase F, gastric type)
- LIPC (lipase C, hepatic type)
- APOA4 (apolipoprotein A4)
- MOGAT1 (monoacylglycerol O-acyltransferase 1)
- MGLL (monoglyceride lipase)
- APOE (apolipoprotein E)
- DGAT1 (diacylglycerol O-acyltransferase 1)
- LIPA (lipase A, lysosomal acid type)
- SLC27A1 (solute carrier family 27 member 1)
- PNPLA4 (patatin like domain 4, phospholipase and triacylglycerol lipase)
- PNLIPRP1 (pancreatic lipase related protein 1)
- APOB (apolipoprotein B)
- CPT1A (carnitine palmitoyltransferase 1A)
- PNPLA3 (patatin like domain 3, 1-acylglycerol-3-phosphate O-acyltransferase)
- CES1 (carboxylesterase 1)
- CPT1B (carnitine palmitoyltransferase 1B)
- MTTP (microsomal triglyceride transfer protein)
- MOGAT3 (monoacylglycerol O-acyltransferase 3)

Link: http://www.hmdb.ca/metabolites/HMDB47688
